Set: Splenic infarcts
Species: Homo sapiens
Database: Enrichr library Rare Diseases AutoRIF Gene Lists
Set type: genes associated with a disease
Resource: https://amp.pharm.mssm.edu/geneshot/

Genes (160):
BAD, KIT, CD14, KY, CXCL5, MARCO, ITCH, CD80, IL17C, ABL1, SNCA, COIL, SCT, CASP1, CXCL1, MARS1, FPR2, MTHFR, PDF, RAG1, ARC, RHO, SCD, MUM1, IL21,
COL3A1, CD47, ATM, KIN, SRL, PRSS1, CCL5, HP, CEACAM5, AIP, HBB, G6PD, MEN1, MAL, CTRC, GCNA, MSN, MMP9, CD55, CD34, LAT, CD68, RAN, FOXP3, BAX,
INA, EPO, SACS, STAR, CD59, AGER, PDZK1, MKI67, TNF, CD274, CAPS, MTOR, SIGLEC1, CHIA, SPINK1, ITGB2, CD86, IL37, APCS, MOG, C3, MIF, APOE, ABO, AGTR2,
PDCD1, ADRB2, CD163, TNN, CD5, HLA-DRB1, KLF4, BCR, INHA, CPA1, PKD2, CD4, GDF11, CD28, CCR5, ASL, HMOX1, AAAS, DAO, JAK2, POLE, PIP, CFTR, MERTK, NODAL,
IHH, MPO, PLG, PRKN, SMS, CD19, GABRA1, ALOX5, TNC, HLA-B, SCARB1, FPR1, IL10, FAS, APOB, PTS, ERAS, C5, POMC, CCL2, TTPA, RIOX2, HMGB1, HAL, F3,
ANG, TLE5, APC, GAN, GEM, SRI, ABCA1, PTHLH, GAL, HCCS, CD74, ACE, GABRB3, MOK, S100A8, CD27, NLRP3, ARG1, REN, EVL, LDLR, ZAN, PLAT, MMP2, AGA,
MUSK, AUH, HRC, F2, STAT3, FLT3, CRP, FAP, CD40, CXCL13
